Organism: Danio rerio
Source: FishEnrichr library Anatomy GeneRIF Predicted zscore
Set type: genes predicted for the term from their co-expression with genes already linked to it

Genes (23):
cdh2, dusp6, fzd2, hps5, irf8, itgb1a, lmo2, mafba, myb, pax5, pmaip1, ponzr1, ptena, slc3a2a, spi1b, srgap2, tcf7, tgfb1b, tlr20.2, tlr3, zbtb16a, zeb1b, zeb2a

Gene list: spleen
